Organism: Rattus norvegicus
Source: Gene Ontology annotations
Aspect: molecular function
Evidence codes: IDA direct assay; IEA electronic annotation; ISO sequence orthology

Genes annotated directly (3):
- Si (sucrase-isomaltase): enables, IDA PMID:27480812; IDA PMID:6802834; IEA; ISO
- Mgam (maltase-glucoamylase): enables, IEA; ISO
- Mgam2 (maltase-glucoamylase 2): enables, IEA

GO term: oligo-1,6-glucosidase activity
Catalysis of the hydrolysis of (1->6)-alpha-D-glucosidic linkages in some oligosaccharides produced from starch and glycogen by alpha-amylase, and in isomaltose. Releases a free alpha-D-glucose.
Identifier: GO:0004574
Parent terms: is a alpha-glucosidase activity
